Organism: Xenopus laevis
Source: Alliance of Genome Resources disease annotations
Evidence codes: IEA electronic annotation

Associated genes (2):
- glrb.S (glycine receptor beta S homeolog): implicated via orthology, IEA based on GLRB (Hsa)
- glrb.L (glycine receptor beta L homeolog): implicated via orthology, IEA based on GLRB (Hsa)

Disease: hyperekplexia 2
A hyperekplexia that has material basis in compound heterozygous or homozygous mutation in the GLRB gene on chromosome 4q32.
Identifier: DOID:0060697
Synonyms: GLRB-RELATED CONDITION; HKPX2
Parent terms: is a autosomal recessive disease; is a hyperekplexia
